# Lissencephaly type 1 due to doublecortin gene mutation ORPHA:2148

Organism: Homo sapiens
Source: Enrichr library Orphanet Augmented 2021
Set type: genes associated with a disease
Resource: http://www.orphadata.org/

Genes (101):
ACTL6B ADCYAP1R1 ADGRA1 AMER2 AMER3 ASCL1 ASTN1 ATCAY BTBD17 CACNG5 CADPS CCDC177 CELF3 CELF4 CELF5 CLVS2 CNTN2 CNTNAP5 CTNNA2 DACH2 DCC DCX DDX25 DPYSL5 DRAXIN
ELAVL2 ELAVL3 ELAVL4 FABP7 FAT3 FRRS1L FUT9 GABRB3 GAL3ST3 GAP43 GDAP1L1 GPM6B GRIA1 GRIA2 GRIA4 GRIK3 GRM3 IGLON5 ISLR2 JPH4 KCNQ2 LHFPL4 LRRC3B LRRC55 LRRTM1
MYT1L NCAN NOL4 NRXN1 NSG2 NXPH1 OLFM3 PAK3 PAK5 PCDH11X PCDH8 PLPPR5 POU3F4 PTPN5 RAB3C RFX4 RGS8 RND2 SCG3 SCN3B SCRT1 SCRT2 SEZ6 SEZ6L SLC17A6
SLC35F1 SLC4A8 SLITRK1 SNAP91 SNTG1 SOX1 SOX11 SRRM4 ST8SIA3 STMN2 STMN4 SVOP SYT4 TAGLN3 TCEAL5 TLCD3B TMEM151B TMEM196 TRAPPC13P1 TTYH1 UNC5D UNC79 VSTM2A XKR4 XKR7
ZDHHC22
